GO term: cytoplasmic vesicle membrane
Species: Caenorhabditis elegans
Database: Gene Ontology annotations
Description: The lipid bilayer surrounding a cytoplasmic vesicle.
Identifier: GO:0030659
Parent terms: is a vesicle membrane; part of cytoplasmic vesicle
Child terms with annotated genes: endosome membrane (114); transport vesicle membrane (47); Golgi-associated vesicle membrane (19); coated vesicle membrane (42); endocytic vesicle membrane (17); secretory granule membrane (4); gut granule membrane (3)
Aspect: cellular component
Evidence codes: EXP inferred from experiment; IBA biological aspect of ancestor; IDA direct assay; IEA electronic annotation; ISS sequence or structural similarity

Genes annotated directly (15):
- smf-3 (NRAMP-like transporter smf-3): located in, EXP PMID:19924247; EXP PMID:23106139; IEA
- cup-4 (Acetylcholine receptor-like protein cup-4): located in, IDA PMID:15936276; IEA
- smf-1 (NRAMP-like transporter smf-1): located in, EXP PMID:19924247; IEA
- rab-39 (Ras-related protein rab-39): located in, ISS; IEA
- ric-19 (Resistance to inhibitors of cholinesterase protein 19): located in, EXP PMID:22654674; IEA
- tbc-8 (Rab GTPase-activating protein tbc-8): located in, EXP PMID:22654674; IEA
- uda-1 (Nucleoside-diphosphatase uda-1): located in, IDA PMID:15102851
- ttm-1 (Zinc transporter ttm-1): located in, EXP PMID:23717214; IEA
- snx-17 (PX domain-containing protein;Sorting nexin-17 homolog): located in, ISS; IEA
- tsp-12 (Tetraspanin-12): located in, IDA PMID:28068334; IEA
- tsp-21 (Tetraspanin-21): located in, EXP PMID:25978409; IEA
- tsp-14 (Tetraspanin-14): located in, EXP PMID:31988138; EXP PMID:35089916; IEA
- sup-17 (Disintegrin and metalloproteinase domain-containing protein 10 homolog): located in, IDA PMID:28068334; IEA
- smf-2 (NRAMP-like transporter smf-2): located in, EXP PMID:19924247; IEA
- ida-1 (Receptor-type tyrosine-protein phosphatase-like ida-1): located in, EXP PMID:15180830; IEA

Genes annotated directly: located in, IEA (24):
- aho-3 (Alpha/beta hydrolase domain-containing protein aho-3)
- apm-3 (MHD domain-containing protein)
- aps-1 (AP complex subunit sigma)
- aps-2 (AP complex subunit sigma)
- aps-3 (AP complex mu/sigma subunit domain-containing protein)
- chc-1 (putative clathrin heavy chain 1)
- clic-1 (Clathrin light chain)
- kqt-3 (Potassium voltage-gated channel subfamily KQT member 1)
- lgc-23 (Acetylcholine receptor-like protein cup-4)
- lgc-24 (Acetylcholine receptor-like protein cup-4)
- lgc-25 (Acetylcholine receptor-like protein cup-4)
- lgc-26 (Acetylcholine receptor-like protein cup-4)
- lgc-28 (Acetylcholine receptor-like protein cup-4)
- rab-14 (Ras-related protein Rab-14)
- rab-19 (Ras-related protein Rab-43)
- rap-2 (small monomeric GTPase)
- sel-9 (Suppressor/enhancer of lin-12 protein 9)
- sma-10 (Leucine-rich repeats and immunoglobulin-like domains protein sma-10)
- sym-4 (WD repeat-containing protein 44)
- tbc-7 (Rab-GAP TBC domain-containing protein;TLDc domain-containing protein)
- tmem-135 (Transmembrane protein 135 homolog)
- unc-31 (Calcium-dependent secretion activator)
- unc-47 (Vesicular GABA transporter)
- ykt-6 (synaptobrevin family protein)

Genes annotated directly: is active in, IBA (25):
- ptr-3 (SSD domain-containing protein)
- ptr-24 (SSD domain-containing protein)
- ptr-23 (SSD domain-containing protein)
- ptr-13 (SSD domain-containing protein)
- ptr-15 (SSD domain-containing protein)
- ptr-6 (SSD domain-containing protein)
- ptr-20 (SSD domain-containing protein)
- ptr-21 (SSD domain-containing protein)
- ptr-9 (Patched-related protein 9)
- ptr-16 (SSD domain-containing protein)
- ptr-25 (SSD domain-containing protein)
- ptr-22 (SSD domain-containing protein)
- ptr-14 (SSD domain-containing protein)
- ptr-18 (Patched-related protein 18)
- ptr-5 (SSD domain-containing protein)
- ptr-11 (SSD domain-containing protein)
- ptr-4 (SSD domain-containing protein)
- ptr-2 (SSD domain-containing protein)
- ptr-1 (SSD domain-containing protein)
- ptr-8 (SSD domain-containing protein)
- ptr-17 (SSD domain-containing protein)
- ptr-10 (SSD domain-containing protein)
- ptr-12 (SSD domain-containing protein)
- ptr-19 (SSD domain-containing protein)
- daf-6 (SSD domain-containing protein)

Further genes annotated to more specific terms (176):
adm-2 aka-1 apa-2 apb-1 apb-3 apd-3 apg-1 apm-1 arf-6 atg-18 B0348.1 B0348.2 bus-6 C01A2.4 C08E8.1 C30B5.2 C50B6.9 cat-1 CD4.11 cdf-2 ced-1 chat-1 chmp-7 cla-1 cnt-1
copa-1 copb-1 copb-2 copd-1 cope-1 copg-1 copz-1 DH11.5 did-2 dop-3 dpy-23 dyn-1 eat-4 egg-1 egg-2 ehbp-1 emc-5 epg-5 epn-1 F01D5.7 F01D5.8 F13H10.3 F16F9.1 F36G3.3 F41H10.4
flwr-1 glo-1 hgrs-1 hrg-1 imp-1 ina-1 itr-1 lgg-1 lmp-1 lmp-2 lst-2 lst-4 maa-1 marc-3 marc-4 marc-5 mctp-1 memb-1 memb-2 mig-14 mon-2 mvb-12 ncap-1 nhx-5 npp-20
obr-4 ocrl-1 odr-4 piki-1 pipp-4P pkhm-2 ppk-3 R07E5.19 R12C12.5 rab-10 rab-11.1 rab-35 rab-5 rab-7 rab-8 rbg-3 rfip-1 rme-1 rme-2 rme-8 rsd-3 sam-4 sar-1 scm-1 scp-1
sdpn-1 sec-16A.1 sec-16A.2 sec-22 sec-23 sec-24.1 sec-24.2 sec-31 sid-5 slc-17.1 slc-30A5 snb-1 snn-1 snt-1 snt-2 snt-3 snt-5 snx-1 snx-3 sorf-1 sorf-2 spe-48 sph-1 strl-1 T19A6.1
tag-340 tat-1 tbh-1 tom-1 tsg-101 unc-101 unc-13 unc-17 unc-41 uso-1 vacl-14 vglu-2 vglu-3 vha-5 vps-11 vps-13A vps-13D vps-16 vps-18 vps-2 vps-20 vps-22 vps-24 vps-25 vps-28
vps-32.1 vps-33.2 vps-36 vps-37 vps-39 vps-4 vps-41 vps-53 vps-60 vps-8 vti-1 Y22D7AL.15 Y37D8A.26 Y37D8A.6 Y37D8A.8 Y40H7A.11 Y41C4A.11 Y41C4A.32 Y41E3.18 Y45G5AM.9 Y50D4A.4 Y71G12A.4 Y74C10AL.2 Y87G2A.18 Y87G2A.19
ZK632.12
